Organism: Homo sapiens
Source: Enrichr library Rummagene signatures
Set type: gene sets mined from supplementary tables of open-access papers
Resource: https://rummagene.com/

Labelled up (58):
- ANP32A (acidic nuclear phosphoprotein 32 family member A)
- ANP32CP (acidic nuclear phosphoprotein 32 family member C, pseudogene)
- CASZ1 (castor zinc finger 1)
- CCR6 (C-C motif chemokine receptor 6)
- CDKN2A (cyclin dependent kinase inhibitor 2A)
- CDKN2B (cyclin dependent kinase inhibitor 2B)
- CHKB (choline kinase beta)
- CRKL (CRK like proto-oncogene, adaptor protein)
- CSDE1 (cold shock domain containing E1)
- CSRP1 (cysteine and glycine rich protein 1)
- DPYD (dihydropyrimidine dehydrogenase)
- EBF1 (EBF transcription factor 1)
- FSIP1 (fibrous sheath interacting protein 1)
- FUBP3 (far upstream element binding protein 3)
- FUT8 (fucosyltransferase 8)
- GAS6 (growth arrest specific 6)
- GLB1L3 (galactosidase beta 1 like 3)
- GON4L (gon-4 like)
- ICA1 (islet cell autoantigen 1)
- IPO13 (importin 13)
- JMJD4 (jumonji domain containing 4)
- KANK1 (KN motif and ankyrin repeat domains 1)
- KCNA2 (potassium voltage-gated channel subfamily A member 2)
- MELTF (melanotransferrin)
- NPTN (neuroplastin)
- PGF (placental growth factor)
- POM121 (POM121 transmembrane nucleoporin)
- POM121B (POM121 transmembrane nucleoporin B (pseudogene))
- POM121C (POM121 transmembrane nucleoporin C)
- PSMG4 (proteasome assembly chaperone 4)
- PYM1 (PYM1 exon junction complex associated factor)
- RERE (arginine-glutamic acid dipeptide repeats)
- RHPN1 (rhophilin Rho GTPase binding protein 1)
- RPL30 (ribosomal protein L30)
- RREB1 (ras responsive element binding protein 1)
- RSBN1L (round spermatid basic protein 1 like)
- SAMM50 (SAMM50 sorting and assembly machinery component)
- SF1 (splicing factor 1)
- SIX5 (SIX homeobox 5)
- SLC22A5 (solute carrier family 22 member 5)
- SLC39A10 (solute carrier family 39 member 10)
- SLC9A3 (solute carrier family 9 member A3)
- SP2 (Sp2 transcription factor)
- SPP1 (secreted phosphoprotein 1)
- SPTBN5 (spectrin beta, non-erythrocytic 5)
- STX17 (syntaxin 17)
- SVIL (supervillin)
- TMEM245 (transmembrane protein 245)
- TNRC18 (trinucleotide repeat containing 18)
- XPO1 (exportin 1)
- YY1AP1 (YY1 associated protein 1)
- ZBTB2 (zinc finger and BTB domain containing 2)
- ZCCHC9 (zinc finger CCHC-type containing 9)
- ZNF486 (zinc finger protein 486)
- ZNF506 (zinc finger protein 506)
- ZNF679 (zinc finger protein 679)
- ZNF722 (zinc finger protein 722)
- ZNF735 (zinc finger protein 735)

Gene set: PMC5312331-oncotarget-07-59556-s004.xlsx-CR-Tumor Vs Normal up-Unnamed 15
Study: PMC5312331
